# GOBP_REGULATION_OF_NUCLEAR_DIVISION

Organism: Homo sapiens
Source: MSigDB 2026.2.Hs, GO biological process

regulation of nuclear division

Members (136):
- RAD1 (RAD1 checkpoint DNA exonuclease)
- BIRC5 (baculoviral IAP repeat containing 5)
- PIN1 (peptidylprolyl cis/trans isomerase, NIMA-interacting 1)
- NME6 (NME/NM23 nucleoside diphosphate kinase 6)
- CCDC8 (coiled-coil domain containing 8 subunit of 3M complex)
- CDC16 (cell division cycle 16)
- PRDM9 (PR/SET domain 9)
- PLCB1 (phospholipase C beta 1)
- PLK1 (polo like kinase 1)
- NUF2 (NUF2 component of NDC80 kinetochore complex)
- SPDL1 (spindle apparatus coiled-coil protein 1)
- REDIC1 (regulator of DNA class I crossover intermediates 1)
- EPGN (epithelial mitogen)
- PRP4K (pre-mRNA processing factor kinase PRP4K)
- FBXO43 (F-box protein 43)
- GEN1 (GEN1 structure-specific endonuclease)
- STRA8 (stimulated by retinoic acid 8)
- TOM1L2 (target of myb1 like 2 membrane trafficking protein)
- KLHL22 (kelch like family member 22)
- SPC25 (SPC25 component of NDC80 kinetochore complex)
- DYNC1LI1 (dynein cytoplasmic 1 light intermediate chain 1)
- CDCA8 (cell division cycle associated 8)
- KNTC1 (kinetochore associated 1)
- ZWILCH (zwilch kinetochore protein)
- CDC20 (cell division cycle 20)
- PHIP (PHIP subunit of CUL4-Ring ligase complex)
- DLGAP5 (DLG associated protein 5)
- DMRT1 (doublesex and mab-3 related transcription factor 1)
- DYNLRB1 (dynein light chain roadblock-type 1)
- NUP62 (nucleoporin 62)
- XRCC3 (X-ray repair cross complementing 3)
- NPM2 (nucleophosmin/nucleoplasmin 2)
- CUL7 (cullin 7)
- ANAPC15 (anaphase promoting complex subunit 15)
- SPC24 (SPC24 component of NDC80 kinetochore complex)
- DRD3 (dopamine receptor D3)
- CDC23 (cell division cycle 23)
- PDGFB (platelet derived growth factor subunit B)
- DYNLL2 (dynein light chain LC8-type 2)
- ATM (ATM serine/threonine kinase)
- CDC25C (cell division cycle 25C)
- RAD21 (RAD21 cohesin complex component)
- NANOS2 (nanos C2HC-type zinc finger 2)
- SKA3 (spindle and kinetochore associated complex subunit 3)
- PDXP (pyridoxal phosphatase)
- DYNLT1 (dynein light chain Tctex-type 1)
- HORMAD2 (HORMA domain containing 2)
- ESPL1 (extra spindle pole bodies like 1, separase)
- CD28 (CD28 molecule)
- FBXW5 (F-box and WD repeat domain containing 5)
- BUB1 (BUB1 mitotic checkpoint serine/threonine kinase)
- NDC80 (NDC80 kinetochore complex component)
- DYNC1I1 (dynein cytoplasmic 1 intermediate chain 1)
- EGF (epidermal growth factor)
- CENPF (centromere protein F)
- IGF1 (insulin like growth factor 1)
- CHEK1 (checkpoint kinase 1)
- HASPIN (histone H3 associated protein kinase)
- IK (IK cytokine)
- LCMT1 (leucine carboxyl methyltransferase 1)
- BUB3 (BUB3 mitotic checkpoint protein)
- INS (insulin)
- NSMCE2 (NSE2 SUMO ligase component of SMC5/6 complex)
- PSMA8 (proteasome 20S subunit alpha 8)
- CDK5RAP2 (CDK5 regulatory subunit associated protein 2)
- DYNC1I2 (dynein cytoplasmic 1 intermediate chain 2)
- HORMAD1 (HORMA domain containing 1)
- IL1B (interleukin 1 beta)
- AURKC (aurora kinase C)
- UBE2C (ubiquitin conjugating enzyme E2 C)
- EDN3 (endothelin 3)
- DYNLT3 (dynein light chain Tctex-type 3)
- NUSAP1 (nucleolar and spindle associated protein 1)
- TOM1L1 (target of myb1 like 1 membrane trafficking protein)
- MAD1L1 (mitotic arrest deficient 1 like 1)
- RAD51AP1 (RAD51 associated protein 1)
- TNF (tumor necrosis factor)
- SKA1 (spindle and kinetochore associated complex subunit 1)
- RCC1 (regulator of chromosome condensation 1)
- OBSL1 (obscurin like cytoskeletal adaptor 1)
- MEIOSIN (meiosis initiator)
- BUB1B (BUB1 mitotic checkpoint serine/threonine kinase B)
- L3MBTL1 (L3MBTL histone methyl-lysine binding protein 1)
- BORA (BORA aurora kinase A activator)
- CUL9 (cullin 9)
- AURKA (aurora kinase A)
- OOEP (oocyte expressed protein)
- NEK2 (NIMA related kinase 2)
- RB1 (RB transcriptional corepressor 1)
- APC (APC regulator of Wnt signaling pathway)
- USP44 (ubiquitin specific peptidase 44)
- BMP7 (bone morphogenetic protein 7)
- DYNLL1 (dynein light chain LC8-type 1)
- DAPK3 (death associated protein kinase 3)
- AURKB (aurora kinase B)
- FBXO5 (F-box protein 5)
- ZNF207 (zinc finger protein 207)
- BMP4 (bone morphogenetic protein 4)
- SIRT2 (sirtuin 2)
- PDGFRB (platelet derived growth factor receptor beta)
- TGFA (transforming growth factor alpha)
- IL1A (interleukin 1 alpha)
- PRAP1 (proline rich acidic protein 1)
- KIF20B (kinesin family member 20B)
- MAD2L1 (mitotic arrest deficient 2 like 1)
- MAD2L2 (mitotic arrest deficient 2 like 2)
- CAV2 (caveolin 2)
- ZW10 (zw10 kinetochore protein)
- TPR (translocated promoter region, nuclear basket protein)
- DUSP1 (dual specificity phosphatase 1)
- BTC (betacellulin)
- ANAPC7 (anaphase promoting complex subunit 7)
- DYNLRB2 (dynein light chain roadblock-type 2)
- TEX14 (testis expressed 14, intercellular bridge forming factor)
- ZWINT (ZW10 interacting kinetochore protein)
- IGF2 (insulin like growth factor 2)
- CUL3 (cullin 3)
- KNL1 (kinetochore scaffold 1)
- ANAPC5 (anaphase promoting complex subunit 5)
- PRMT5 (protein arginine methyltransferase 5)
- MKI67 (marker of proliferation Ki-67)
- PKMYT1 (protein kinase, membrane associated tyrosine/threonine 1)
- MAD2L1BP (MAD2L1 binding protein)
- TRIP13 (thyroid hormone receptor interactor 13)
- CDCA2 (cell division cycle associated 2)
- INSR (insulin receptor)
- ANAPC11 (anaphase promoting complex subunit 11)
- TTK (TTK protein kinase)
- DYNC1H1 (dynein cytoplasmic 1 heavy chain 1)
- NPR2 (natriuretic peptide receptor 2)
- CCNB1 (cyclin B1)
- EDN1 (endothelin 1)
- INCENP (inner centromere protein)
- EREG (epiregulin)
- WEE2 (WEE2 oocyte meiosis inhibiting kinase)
- LRP5 (LDL receptor related protein 5)

Exact source: GO:0051783
